Pathway: Oxaprozin Action Pathway
Species: Rattus norvegicus
Database: PathWhiz, Enrichment Map gene sets
Identifier: PW000262
Note: members projected from human orthologs

Genes (25):
- Ephx2 (epoxide hydrolase 2)
- Cyp2b2 (cytochrome P450, family 2, subfamily b, polypeptide 2)
- Alox12b (arachidonate 12-lipoxygenase, 12R type)
- Ptgis (prostaglandin I2 synthase)
- Alox12 (arachidonate 12-lipoxygenase, 12S type)
- Prxl2b (peroxiredoxin like 2B)
- Akr1c3 (aldo-keto reductase family 1, member C3)
- Alox15 (arachidonate 15-lipoxygenase)
- Alox15b (arachidonate 15-lipoxygenase, type B)
- Alox5 (arachidonate 5-lipoxygenase)
- Ptges (prostaglandin E synthase)
- Cyp4f18 (cytochrome P450, family 4, subfamily f, polypeptide 18)
- Lta4h (leukotriene A4 hydrolase)
- Cyp2j4 (cytochrome P450, family 2, subfamily j, polypeptide 4)
- Ltc4s (leukotriene C4 synthase)
- Ptgs2 (prostaglandin-endoperoxide synthase 2)
- Ptgds (prostaglandin D2 synthase)
- Cyp4f17 (cytochrome P450, family 4, subfamily f, polypeptide 17)
- Gpx1 (glutathione peroxidase 1)
- Tbxas1 (thromboxane A synthase 1)
- Cbr1 (carbonyl reductase 1)
- Cyp2e1 (cytochrome P450, family 2, subfamily e, polypeptide 1)
- Ptgs1 (prostaglandin-endoperoxide synthase 1)
- Cyp4f4 (cytochrome P450, family 4, subfamily f, polypeptide 4)
- Cyp2u1 (cytochrome P450, family 2, subfamily u, polypeptide 1)
